# transmembrane receptor protein tyrosine kinase inhibitor activity

Organism: Canis lupus familiaris
Source: Gene Ontology annotations
Aspect: molecular function
Evidence codes: IEA electronic annotation

Binds to and stops, prevents or reduces the activity of a transmembrane receptor protein tyrosine kinase.

Genes annotated directly (1):
- PTPRB (protein tyrosine phosphatase receptor type B): enables, IEA

Identifier: GO:0030293
Parent terms: is a protein tyrosine kinase inhibitor activity; is a signaling receptor inhibitor activity
